Organism: Homo sapiens
Source: Rat Genome Database disease ontology annotations
Evidence codes: IAGP association of genotype and phenotype; ISS sequence or structural similarity

Genes annotated directly (9):
- GJA1 (gap junction protein alpha 1): IAGP from ClinVar PMID:28492532
- CHD7 (chromodomain helicase DNA binding protein 7): IAGP from ClinVar
- PGM1 (phosphoglucomutase 1): IAGP from ClinVar PMID:19625727
- TGFBR2 (transforming growth factor beta receptor 2): ISS from MouseDO
- TCOF1 (treacle ribosome biogenesis factor 1): IAGP from ClinVar PMID:28492532
- CREBBP (CREB binding lysine acetyltransferase): IAGP from ClinVar PMID:18414213
- PLOD2 (procollagen-lysine,2-oxoglutarate 5-dioxygenase 2): IAGP from ClinVar PMID:22689593; IAGP from ClinVar PMID:25741868
- HNRNPK (heterogeneous nuclear ribonucleoprotein K): IAGP from ClinVar PMID:25741868
- FRYL (FRY like transcription coactivator): IAGP from ClinVar PMID:25741868

Disease: cleft soft palate
A cleft palate that is characterized as a fissure type embryopathy that affects in varying degrees the soft palate.
Identifier: DOID:0110214
Synonyms: cleft velum; cleft velum palatinum
Parent terms: is a cleft palate
